# HEY2 (hes related family bHLH transcription factor with YRPW motif 2)

Organism: Homo sapiens
Source: ChEA3 tissue library, hematopoietic
Content: genes co-expressed with the factor in samples of this tissue

Co-expressed genes (300):
RP11-11L12.2, NDUFA5P6, RP11-512N21.1, HAUS8P1, NEUROD4, RP11-51E20.1, FRMD7, MTND3P19, RP11-20P5.2, U82670.9, CTC-559E9.2, RP11-358N4.6, MTCO3P2, RP11-480O10.2, RBMY1HP, RPL12P43, RP11-345K9.3, SPINK5, CRYBB2P1, NRAP, TRNT1, RP3-525L6.2, HAND1, SLCO2A1, PODXL,
ACTC1, RSPO3, BAMBI, RP11-561O4.1, SP6, COL11A1, LRRN1, SOX17, PRTG, FLRT3, LIN28A, CST1, TATDN2P3, CLDN6, UBL3, HAPLN1, CST2, EVX1, SALL1, ARHGAP10, ITLN2, SHISA6, DIO3, SHBG, FTH1P2,
KRT8, SPRY4, MATN3, SFRP2, DCTN1, RP11-550C4.4, HOXC6, RPRM, NKX1-2, FBN2, MYL7, RP11-33E15.1, GJA1, LGALS17A, BMP4, SP5, SEPTIN10, APLNR, OR7E101P, IGLV2-11, RP11-118B18.3, ATP8B3, MUSK, KRT16P2, SYTL5,
SCNN1B, KRT18, TAMM41, FREM2, IGLL5, KRT16P1, SUCLA2P3, LEFTY2, KERA, IGLV2-14, TENM3, PPIG, UGT2B17, TNFRSF17, COL4A6, GLI3, PSMC1P12, CFC1B, SLC39A2, ZIC3, NES, IGLC1, PARM1, CCKBR, RP3-461F17.3,
IRS4, ISM1, SLC16A11, PITX2, SREK1IP1, OR4C6, MAML1, AMPD1, MAL2, FTH1P15, CRYBB2, CDX2, CST4, GPRC5D, OR5H5P, KRT16P3, NLRP7, IGKV2OR22-4, RSPO2, IGHV3-38, PRAF2, CSNK2A1, NXPE4, LHX1, INPP4A,
NTS, CCDC110, ARHGAP40, FRZB, KRABD5, LYPD6, IGKV2D-26, IGKV2D-40, IGKV3-31, IGKV1D-43, IGKV1D-37, COL26A1, SUB1P3, IGKV3D-20, IGKV3D-15, IGHV1OR15-2, FAM90A24, IGKV1OR2-108, IGKV2-26, IGHV3-16, IGKV1D-16, KRTAP6-3, IGKV2-40, HAUS1P1, IGKV1D-17,
MYO6, IGHV3OR16-15, IGHV3-35, CH17-212P11.8, IGKV1OR22-1, GPR37, IGKV1-27, IGKV1-12, ANKRD1, GATA4, RP11-72H11.1, IGKV6-21, IGKV1D-13, UBE2QL1, IGKV2D-18, AC233755.1, IGHV1-67, CH17-212P11.4, IGKV1OR2-3, AFDN, IGLV4-3, PCTP, IGKV1OR2-6, IGKV1D-33, IGKV2-18,
IGKV1-6, RP11-294C11.2, IGHV1OR15-9, IGLV1-50, IGKV1D-32, IGKV2OR2-2, IGKV2OR2-8, IGKV1-9, IGKV3-7, AC141272.1, IGKV1D-8, IGKV3D-11, IGHV3-47, AC233755.2, GATA6, TEAD2, MYL2, IGHV3-11, IGKV2D-29, IGHV3-6, IGKV6D-21, PRR13P5, IGHV3-20, RP11-812E19.14, PRR9,
IGKV2-30, IGHV3-75, IGHV3OR15-7, ANO4, IGHV1OR16-1, CNTNAP2, IGKV2OR2-1, ALPK3, IGHV1-2, IGHV3-72, IGKV1-5, IGKV1-35, IGKV1OR2-11, IGKV1OR2-9, TRABD2B, IGLC6, IGHV3OR16-9, IGHV4-59, IGHV3OR16-10, IGLC4, IGLV5-48, IGKV1OR9-1, IGHGP, IGHV3-53, AC096579.13,
IGHV3-62, IGHV3OR16-8, IGKV1OR2-1, IGHV4-61, MACROD1, IGHV3-43, IGLV1-62, MYO3A, PRSS35, IGHV3-7, IGLV5-45, IGKV1-17, IGHV1-18, IGHV3OR16-16, IGHV3-74, IGKV4-1, IGHV3-63, IGKV7-3, LYPD6B, IGLV6-57, IGKV1-16, AC009286.1, IGLV2-28, GLDC, AC136616.2,
FLT1, CH17-60O17.7, IGLVI-56, IGHV1-69, FRAS1, NLGN4X, IGLV2-8, PEG10, IGHV5-51, IGKV2D-28, SNX19, RP11-160N1.8, IGHV2-26, IGHG2, IGLV2-33, IGHV3-42, TBXT, IGHV3-49, IGKV1-37, IGHV3-15, IGLV1-44, IGHV3-36, RP11-295P22.2, IGHV3-52, IGHV3-60,
CTD-2122P11.1, GPRC5B, IGHG3, IGHV4-39, IGHV1-46, IGKV3-15, IGHV4-34, DERL3, IGKV2-4, IGLV3-32, IGLV3-22, IGKV1D-42, IGHV6-1, IGKV1-39, QPCT, SLITRK2, IGKV1OR-2, LIN28B, IGLV2-23, TXNDC5, IGKV1OR2-118, IGKV2-10, IGLV2-34, IGLV3-10, IGLV4-69
